# catecholaminergic polymorphic ventricular tachycardia 5

Organism: Danio rerio
Source: Alliance of Genome Resources disease annotations
Evidence codes: IEA electronic annotation

A catecholaminergic polymorphic ventricular tachycardia that is characterized by autosomal recessive inheritance and has material basis in homozygous or compound heterozygous mutation in the TRDN gene on chromosome 6q22.

Associated genes (1):
- trdn (triadin): implicated via orthology, IEA based on TRDN (Hsa)

Identifier: DOID:0060679
Synonyms: CARDAR; cardiac arrhythmia syndrome, with or without skeletal muscle weakness; catecholaminergic polymorphic ventricular tachycardia 5, with or without muscle weakness; CPVT5; CVPT5
Parent terms: is a catecholaminergic polymorphic ventricular tachycardia; is a Muscle Weakness
